ICD10:C221
Homo sapiens, DISEASES (Jensen lab), knowledge channel; confidence from 1 to 5

Genes annotated directly: confidence 5, MedlinePlus (34):
ARAF, ARID1A, BAP1, BRAF, BRCA1, BRCA2, CDK6, EGFR, ERBB3, FGFR2, GNAS, IDH1, IDH2, KMT2C, KRAS, LAMA2, MET, NDC80, NF1, NRAS, PBRM1, PCDHA13, PEG3, PIK3CA, PTEN,
PTPN3, RADIL, RB1, RNF43, ROBO2, SMAD4, TERT, TP53, TSC1
